15-acetyldeoxynivalenol
Homo sapiens, Harmonizome dataset CTD Gene-Chemical Interactions

Link: http://ctdbase.org/detail.go?type=chem&acc=C046760
Set type: chemical
Association: gene-chemical associations by manual literature curation
Measurement: association by literature curation

Genes (7):
- CCK (cholecystokinin)
- CXCL8 (C-X-C motif chemokine ligand 8)
- EIF2A (eukaryotic translation initiation factor 2A)
- IL2 (interleukin 2)
- IL4 (interleukin 4)
- IL5 (interleukin 5)
- NOD2 (nucleotide binding oligomerization domain containing 2)
